# amylase secretion (GO:0036394)

Organism: Mus musculus
Source: miEAA, GO Annotations indirect mature

microRNAs (24):
mmu-miR-3082-5p, mmu-miR-804, mmu-miR-1894-3p, mmu-miR-467f, mmu-miR-466f-3p, mmu-miR-382-5p, mmu-miR-669c-3p, mmu-miR-7018-3p, mmu-miR-362-3p, mmu-miR-539-5p, mmu-miR-466i-3p, mmu-miR-3108-5p, mmu-miR-3089-5p, mmu-miR-1843b-5p, mmu-miR-764-3p, mmu-miR-466q, mmu-miR-329-3p, mmu-miR-665-3p, mmu-miR-759, mmu-miR-139-5p, mmu-miR-5135, mmu-miR-7068-3p, mmu-miR-1195, mmu-miR-7023-3p
